Disease: Sudden Unexpected Nocturnal Death Syndrome
Species: Homo sapiens
Database: Rat Genome Database disease ontology annotations
Identifier: DOID:9002919
Parent terms: is a Brugada syndrome; is a syndrome
Evidence codes: IAGP association of genotype and phenotype

Genes annotated directly (14):
- ABCC9 (ATP binding cassette subfamily C member 9): IAGP from ClinVar PMID:24033266
- ANK2 (ankyrin 2): IAGP from ClinVar PMID:17161064; IAGP from ClinVar PMID:25741868
- CACNA1C (calcium voltage-gated channel subunit alpha1 C): IAGP from ClinVar PMID:28492532
- CACNA2D1 (calcium voltage-gated channel auxiliary subunit alpha2delta 1): IAGP from ClinVar PMID:17576681; IAGP from ClinVar PMID:20817017; IAGP from ClinVar PMID:21383000; 3 more
- DSP (desmoplakin): IAGP from ClinVar PMID:20031617
- GPD1L (glycerol-3-phosphate dehydrogenase 1 like): IAGP from ClinVar PMID:11839626; IAGP from ClinVar PMID:16199547; IAGP from ClinVar PMID:17967976; 3 more
- MYBPHL (myosin binding protein H like): IAGP from ClinVar PMID:25741868
- SCN10A (sodium voltage-gated channel alpha subunit 10): IAGP from ClinVar PMID:12097481; IAGP from ClinVar PMID:16199547; IAGP from ClinVar PMID:17576681; 12 more
- SCN3B (sodium voltage-gated channel beta subunit 3): IAGP from ClinVar PMID:20031595
- SCN5A (sodium voltage-gated channel alpha subunit 5): IAGP from ClinVar PMID:10684611; IAGP from ClinVar PMID:10690282; IAGP from ClinVar PMID:11748104; 19 more
- SLMAP (sarcolemma associated protein): IAGP from ClinVar PMID:25741868
- TCAP (titin-cap): IAGP from ClinVar PMID:23861362
- TRPM4 (transient receptor potential cation channel subfamily M member 4): IAGP from ClinVar PMID:25741868
- TTN (titin): IAGP from ClinVar PMID:23396983; IAGP from ClinVar PMID:23861362
